COL1A1
Homo sapiens, Enrichr library BioPlex 2017

Set type: proteins that physically interact with the named protein or belong to its complex
Resource: http://bioplex.hms.harvard.edu/

Genes (12):
YAF2, COLGALT2, LPAR1, RASGEF1B, PLOD1, TIMM44, CAMKMT, TLE3, P4HA2, ERAL1, UBXN11, LIN9
